MP_ENHANCED_BEHAVIORAL_RESPONSE_TO_COCAINE
Mus musculus, MSigDB 2026.2.Mm, Mammalian Phenotype Ontology

increased sensitivity to cocaine resulting in a behavioral response, such as induced hyperactivity or stereotypic behavior, or decreased dosage threshold for the appearance of the behavioral response

Exact source: MP:0009754

Members (18):
Adgrl3, Clock, Cyfip2, Dlg4, Drd4, Gnaz, Grk6, Homer1, Homer2, Lmo4, Nacc1, Oprm1, Per2, Ppp1r1b, Ppp1r9a, Ppp1r9b, Slc17a8, Slc6a2
